# resolution of mitotic recombination intermediates

Organism: Candida dubliniensis CD36
Source: Gene Ontology annotations
Aspect: biological process
Evidence codes: IEA electronic annotation

The cleavage and rejoining of intermediates, mitotic recombination to produce two intact molecules in which genetic material has been exchanged.

Genes annotated directly (1):
- SGS1 (ATP-dependent DNA helicase): acts upstream of or within, IEA

Identifier: GO:0071140
Parent terms: is a resolution of DNA recombination intermediates; part of mitotic recombination
